Organism: Homo sapiens
Source: Harmonizome dataset HMDB Metabolites of Enzymes
Set type: metabolite
Association: protein-metabolite associations by manual literature curation
Measurement: association by literature curation

Genes (34):
- APOA1 (apolipoprotein A1)
- APOA4 (apolipoprotein A4)
- APOA5 (apolipoprotein A5)
- APOB (apolipoprotein B)
- APOC3 (apolipoprotein C3)
- APOE (apolipoprotein E)
- CD36 (CD36 molecule (CD36 blood group))
- CEL (carboxyl ester lipase)
- CES1 (carboxylesterase 1)
- CETP (cholesteryl ester transfer protein)
- CPT1A (carnitine palmitoyltransferase 1A)
- CPT1B (carnitine palmitoyltransferase 1B)
- CPT2 (carnitine palmitoyltransferase 2)
- DGAT1 (diacylglycerol O-acyltransferase 1)
- DGAT2 (diacylglycerol O-acyltransferase 2)
- LIPA (lipase A, lysosomal acid type)
- LIPC (lipase C, hepatic type)
- LIPE (lipase E, hormone sensitive type)
- LIPF (lipase F, gastric type)
- LIPG (lipase G, endothelial type)
- LPL (lipoprotein lipase)
- MGLL (monoglyceride lipase)
- MOGAT1 (monoacylglycerol O-acyltransferase 1)
- MOGAT2 (monoacylglycerol O-acyltransferase 2)
- MOGAT3 (monoacylglycerol O-acyltransferase 3)
- MTTP (microsomal triglyceride transfer protein)
- P4HB (prolyl 4-hydroxylase subunit beta)
- PLB1 (phospholipase B1)
- PNLIP (pancreatic lipase)
- PNLIPRP1 (pancreatic lipase related protein 1)
- PNLIPRP2 (pancreatic lipase related protein 2 (gene/pseudogene))
- PNPLA3 (patatin like domain 3, 1-acylglycerol-3-phosphate O-acyltransferase)
- PNPLA4 (patatin like domain 4, phospholipase and triacylglycerol lipase)
- SLC27A1 (solute carrier family 27 member 1)

Gene set: TG(20:3(5Z,8Z,11Z)/20:5(5Z,8Z,11Z,14Z,17Z)/18:3(9Z,12Z,15Z))
Link: http://www.hmdb.ca/metabolites/HMDB51348
